GO term: glycosphingolipid biosynthetic process
Species: Caenorhabditis elegans
Database: Gene Ontology annotations
Description: The chemical reactions and pathways resulting in the formation of a glycosphingolipid, a compound composed of a ceramide backbone covalently linked to at least one carbohydrate moiety.
Identifier: GO:0006688
Synonyms: glycosphingolipid anabolism; glycosphingolipid biosynthesis; glycosphingolipid formation; glycosphingolipid synthesis; glycosylceramide biosynthetic process
Parent terms: is a glycosphingolipid metabolic process; is a glycolipid biosynthetic process; is a sphingolipid biosynthetic process
Child terms with annotated genes: glucosylceramide biosynthetic process (3); arthro-series glucosylceramide biosynthetic process (1)
Aspect: biological process
Evidence codes: IBA biological aspect of ancestor

Genes annotated directly (2):
- bre-4 (Beta-1,4-N-acetylgalactosaminyltransferase bre-4): involved in, IBA
- bre-5 (Beta-1,3-galactosyltransferase bre-5;Hexosyltransferase): involved in, IBA

Further genes annotated to more specific terms (4):
bre-3, cgt-1, cgt-2, cgt-3
